Organism: Xenopus laevis
Source: Alliance of Genome Resources disease annotations
Evidence codes: IEA electronic annotation

Associated genes (2):
- nos1ap.L (nitric oxide synthase 1 adaptor protein L homeolog): implicated via orthology, IEA based on NOS1AP (Hsa)
- nos1ap.S (nitric oxide synthase 1 adaptor protein S homeolog): implicated via orthology, IEA based on NOS1AP (Hsa)

Disease: nephrotic syndrome type 22
A familial nephrotic syndrome characterized by onset of progressive kidney dysfunction in infancy, edema, hypoproteinemia, proteinuria, microscopic hematuria, effacement of the podocyte foot processes, glomerulosclerosis, and thickening of the glomerular basement membrane that has material basis in homozygous or compound heterozygous mutation in the NOS1AP gene on chromosome 1q23.3.
Identifier: DOID:0112268
Synonyms: NOS1AP-RELATED CONDITION; NPHS22
Parent terms: is a autosomal recessive disease; is a familial nephrotic syndrome
